# MAX_MCF-7_hg19_2 (part 3 of 3)

Organism: Homo sapiens
Source: Harmonizome dataset ENCODE Transcription Factor Binding Site Profiles
Set type: transcription factor binding site profile
Association: gene-transcription factor binding site profile associations by binding of transcription factor near transcription start site of gene in cell line
Measurement: transcription factor DNA-binding by ChIP-seq

Genes, continued:
NFYB, FIS1, DNAJC16, CDH24, MEAF6, PEX26, PRAF2, HES6, GALNT3, CD8A, CENPB, SEL1L, IRF2BP1, PCNA-AS1, COA5, ANO6, EIF5B, SLC9A5, TMED3, CEP89, STAMBPL1, SNHG12, NOP16, MITD1, ENTPD8,
ADAM8, GDI2, POLE3, CDV3, ZNF250, COXFA4L2, USP9X, PI4K2A, MAPKAPK2, SLC35B4, MAP2K7, GPS1, TM2D1, PHTF2, TMEM80, UBE2G2, SLC25A21, IRF9, TWNK, MARCHF5, PEX11B, CFAP61, TRMT2A, ZNF142, TIMM50,
MRPL49, DDX42, TNFRSF11B, EEF1A2, ORC2, MIR153-1, IL27, DHX37, DLEU2, PRMT9, ETFDH, PADI3, RIOX1, ARRDC3, PACC1, LINC00235, GANAB, PSMC1, TIGD2, DGKH, SLC43A2, TYMS, SCAF8, GID4, CREM,
CITED2, CAV1, NDUFB2, FXN, ZC3H10, CALCOCO1, MIR141, MTDH, COBLL1, H2BC26, PCLO, PSPH, MRPL50, WARS1, PLOD2, KNSTRN, FTCDNL1, CAPZA1, LIG3, FNTB, TMEM38B, WASHC4, ABHD18, SPTLC2, CKAP2L,
APPBP2, TEX22, EOLA2, OIP5-AS1, SNHG32, CD2BP2, SBDSP1, TRIM46, TSEN34, ZFTRAF1, MNT, LOC648987, AIF1L, MAGOH, LOC100288181, NSDHL, DZANK1, LYRM4, TOP1MT, C1orf53, SSH3, MAP2K5, RECQL, RND2, RDH13,
LUZP6, CDC42EP1, ZNF526, TPD52, UNG, NUP35, ISCU, NCBP1, CDK2AP2, PIGF, PABPC1L, PRELID3A, ZNF438, MAPDA, GSS, ADHFE1, PAK1IP1, ACTMAP, PDLIM7, ZNF507, OAZ3, ATAD1, ARHGEF26, PPP3R1, DLX1,
PRKAB1, TMEM179B, ZNF256, SRPRA, ZFP30, EPB41L5, DNAJC15, CCPG1, YIPF1, FKBP1A-SDCBP2, FEM1C, TNK2, MAML1, CNOT4, CTDSPL, UQCR11, GNB1L, PDCD5, CKLF-CMTM1, ANTKMT, MPDU1, VHL, ZNF586, EMG1, ALKBH1,
NOP10, PPFIA1, BUD23, PFKFB4, SIL1, SAFB, HAGH, CEP15, C8G, FAM13B, DNAAF4-CCPG1, RNF6, FOXP4, ZBTB7B, TMEM141, STKLD1, TRAPPC1, WDR45B, METRNL, ACP6, HARS1, NDUFC1, NUP93, ZNF593, GON7,
SH2B2, CLDN4, LONRF2, ZNF606, SLC29A1, AKAP11, TLE3, GSK3A, WDR48, LOC150776, DIS3L2, COP1, MRPS27, ADGRV1, MTX1, PLEKHG4, KMT2E, ABLIM3, NDUFAF7, ZNFX1, ODF2, SLC33A1, COA7, OTUB2, MTO1,
CHD9, HAX1, NUDCD1, NDUFAF3, XPOT, C17orf58, SORBS1, WBP4, SSNA1, VIPAS39, PNP, TXLNG, GPR137C, AHR, CTDSPL2, CYB5A, ZFAS1, RPL30, PEX3, ZHX2, CDIP1, MCUR1, PSMD9, NAB2, MRPL54,
MRPL20, SLC39A6, LTBR, PLBD2, CENPA, CALR, EIPR1, IFI35, UBE2G1, ANAPC15, EVPLL, WDR5, MEIS1, POU3F1, CLCN2, CPSF4, INSR, ZBTB2, SND1, SERF2, RGL1, KCNJ3, BCS1L, SLC2A4, SON,
PACS2, CDON, TMEM11, EDC3, CRAT, LURAP1L, ACSS1, PCOTH, PLK4, TBX6, CEMP1, BBS5, NUDT17, ARL6IP6, PKN1, PTRH1, RUNDC3A, SPCS1, SMG6, BAG3, ECSIT, SHMT2, TBCD, MRTFB, DUSP2,
PAK4, MIR4756, VPS9D1, BRME1, ERMP1, KICS2, ACAA1, UQCC6, EXO1, MUTYH, TMBIM6, SLC75A1, DNAJC2, USP32, KCND3, ERCC6, KPNA5, RPS2, SGO1, C8orf82, ADAM32, MIR4449, GEMIN8, PRDX4, TLE4,
CIMIP6, MTCH1, NR2C1, ITPR1, SLC4A2, WDR54, BTBD7, IFI27L1, THAP9, MIR4716, IRX4, USP3, OSR2, HIBADH, EPS8L2, ADCK1, SCN5A, SEPTIN11, PA2G4, GADD45B, NBN, BCL7B, DDX39B, ZFR, TXLNA,
TONSL, TTF2, SNAP29, SNORD95, PMVK, MPLKIP, SMIM11, ANKFY1, DTYMK, DPH5, VWCE, NAA25, HDAC4, CCDC85B, GALNT12, SNORD104, HARBI1, ARFGAP3, ZCCHC9, APRT, SVIL, CENPN, RNF44, SPPL2A, C9orf50,
EFL1, IRF2, MIR4519, KDM3A, ODR4, GPALPP1, PDK1, PBRM1, NMNAT3, MFSD2A, UBE2D4, SYTL1, SLC27A2, ARL6IP1, ELAVL3, PMS2P4, UBE2Q1, DEGS2, ZNF280C, RAB11FIP1, TTLL4, SENP7, ZBTB20, CPT1A, CRKL,
POLR2K, NAA38, CCS, OSGEPL1, DOCK4, DGKE, SDC1, CSNK1G3, ANLN, COQ6, TTC17, YIF1A, CNOT8, RNF146, MOV10, FER1L4, PSAP, MAP3K12, ZNF610, CLDN3, ZSCAN32, IGFLR1, PWP1, MTFR2, KLF4,
KCTD5, WRN, HSDL2, HELQ, POC5, PNPLA2, RNPS1, MMAB, GET4, PRR11, RBMXL1, BMF, PFDN4, ATP6V0A1, YWHAQ, LRRC49, PTPRF, ARAP3, PUF60, NOTCH1, SPATA2, PRPF40B, IKBKB, LYSMD1, ENOPH1,
RBM25, SALL4, MIER1, DIAPH1, RIBC1, AGTPBP1, UGGT1, GALNTL6, RRP1, REV3L, NUP54, ENTPD5, DDA1, UNC93B1, QSOX2, NMT2, SLC12A7, GTF3C6, PSMD4, IDUA, AMOTL2, MIR20A, TDRD5, DNAI4, AIMP2,
UBFD1, GID8, CCDC112, ORAI1, CDK5RAP3, PRDX3, EIF4G3, BMPR1A, XRCC3, SNHG7, GCFC2, ZBTB10, TSPAN4, PSMA3, LPCAT1, EMC1, SRPK1, ZC3H8, HAR1A, RPS3, TRIM59, CHERP, PPIL1, TMEM50A, SNORA6,
ECHDC1, MCF2L-AS1, SEC22A, DNAJC8, IL6ST, S100A10, RBM48, NT5DC2, APIP, TMEM192, ADORA1, ARK2N, CCDC159, MAGOHB, CIART, KIF20B, RFC3, HSPE1-MOB4, IMPDH2, SNHG15, KAT2A, XTBD1, H2AZ2, POR, NDUFA11,
C6orf132, SMC2, CHMP3, BASP1-AS1, METTL9, AP3M1, MIR4492, ZC3H14, DUSP1, RTN4IP1, FRAT2, SLC25A44, UBE2C, FNIP1, UBQLN1, SNRPC, GARS1, NAA16, ARL13B, ALDH3A2, POLR3K, CABP1, ZDHHC9, UBAC1, DNAJC27,
MED6, DDX24, DLD, HELLS, PPP6R1, C5orf22, CPPED1, GABARAP, COX10, NECAP2, UBL3, PACRGL, CTNND2, MLKL, RNF125, SYS1, PRKRA, ADAT2, MPC2, TBC1D17, LOC100129917, ZNF174, TSC22D1, SNORD101, VMP1,
STT3B, PPP1R13L, TFG, TBCEL, RPS4X, CCDC88C, OVOL2, NUF2, PIGO, TESK2, LRIF1, ABCA17P, LLGL2, RBM19, CTCF, U2AF2, LMCD1, PMS2P3, TRMT5, SNORD96A, ELOVL3, UBE2Q2P1, NDUFB1, DENND4A, ARMC8,
CCNJ, FBXL5, SNX30, AMZ2, CASC2, ANKRD24, INF2, RNF130, RICTOR, RPS11, PKP3, CLOCK, INTS13, C3orf52, PPP3CA, CMC2, GAR1, SNORD68, FAHD1, ZNF252P, ARL3, SLC25A29, HEXIM1, UTP11, ILK,
C8orf33, CPEB4, SLC2A10, SRSF3, ARHGEF39, C10orf95, SYS1-DBNDD2, PIM1, PUM3, HLCS, SRSF6, MDP1, ZFP91-CNTF, MICU1, NDRG1, EIF4E2, ZNF197, COMMD10, OTUD6B, EAF1, TPP2, AOPEP, ZNF7, PRPF4, GTF2F2,
SFT2D2, PIP5K1B, MIEF1, MRPS33, MTHFD1L, PGD, STPG2, RANBP3, AP4M1, LOC148709, CXXC5, TEP1, THAP11, PUS7L, HNRNPA1, PDHA1, MON1B, NSUN2, SNAP25, PSMD7, RBM18, TMEM222, PTPN23, ERLN, TASOR,
PUS10, GPSM2, UQCRH, ERBB3, PPM1F, TRAIP, SLC25A17, PEX12, PTK2, GDE1, RGCC, LOC100289361, SLC35H1, COX20, LEKR1, SNX15, HOXB7, BZW1, SIX2, THAP7-AS1, LUC7L, DPH7, SF3B6, CYBC1, EXOC3L1,
NEK3, PGPEP1, ACO1, NMB, TRIM72, DTX3L, SLC9A8, TXNL1, NFS1, CLTB, SMDT1, SPINT2, RNF139, DNMT1, CSTF2T, SIRT6, BUB1, JADE2, MAFB, HAUS3, EPCAM, TXNDC5, DAD1, UQCRC2, MARVELD2,
NECAP1, ATF1, LOC100499484, H2AZ1, COPZ1, NEDD8-MDP1, LRRC46, COG6, CDS1, ARHGAP12, SLC71A2, LOC391322, STIP1, GYG1, PITPNM1, USP38, KNOP1, WAPL, XKR7, FBXO15, H3-3B, RAC3, DNAJB11, TBC1D13, USP2,
HEXA-AS1, SNORA9, SLC41A1, E2F6, MTHFR, KIAA0586, SSU72, GTF2A2, PHF1, WDR20, RBM47, ZCCHC8, NGLY1, IRX2, ATG12, PHKG2, RELL1, ANP32B, SREK1IP1, ZSCAN29, RBBP6, SASS6, FASTKD1, SYCE2, CYBA,
ZNF778, ATF2, UBL4A, WEE1, C1QBP, SCARNA16, SPIN3, ACVR2B, PPA2, NXPE3, COA6, LMNB1, SERPINI1, USP36, DUS1L, MYL6, ATP6V0B, TRPC4AP, DDX28, VPS26A, PCNX3, MRPL18, WDR97, SMC6, LRRC28,
C1orf56, DNAJC7, ARPC4-TTLL3, IQCE, DCAF4, PAAF1, ELL3, CALM2, C2orf42, ABCA7, FADD, CHMP4C, VPS28, RBM15B, HDAC7, WAC, ZDHHC20, UBA6, TOR1B, SYCP2, TDRD1, BCL2L10, PSMC5, TMEM14B, DGUOK,
MATCAP1, MFN2, EMP2, FOXP1, EXD3, ZNF24, GLRX3, ZNF10, TSGA10, LIN52, POP7, LRIG3, MRPL41, NUDT22, TMED10, PABIR2, BCAM, ACOX3, TGS1, BHLHE40, PNPLA4, LTAP1, SLC19A1, CLDN7, PPP1R7,
UQCC1, CRABP2, MIR4426, HECTD1, CYSTM1, DCAF12, CBLL1, RNMT, XXYLT1, PPP1R3E, MEIOC, SUCLG2, TTPAL, PRR15, NFYA, ZDHHC6, COMMD9, NEIL3, SLC27A4, LOC100270746, C19orf12, TNFRSF9, VTI1B, IFT140, RALY,
WDHD1, GALC, WDR77, SRP68, GSE1, WNK1, PAFAH1B2, TUSC2, REEP4, HAT1, ZFAND3, TTC32, SPG11, SSBP1, AACS, UBE4A, SELENOW, TRAF3IP2-AS1, DORIP1, REV1, ATG7, NAAA, STK25, PPIA, COPB2,
BCL2L13, KIF1C, ZFP3, SWSAP1, ACSL3, FOXK2, ANKRD42, KLHL17, RETREG2, RNFT1, RNF43, TP53BP1, BUB3, PIP4K2B, SNORA50C, RTF2, CTSC, ATF7IP, ATM, CARINH, LMLN, CYFIP1, POLR3G, MEAK7, SOX12,
ADAR, XRN2, MIR3654, MAN2A1, FER, DDX21, C5orf34, RBBP8, PIM3, TMED5, CARNMT1, IL10RB, PGM2L1, GUF1, BANF1, RASA1, MIR3193, ALG2, ANAPC5, ERLIN1, SYNGAP1, CALR3, BAG2, PSMD8, PTRH2,
LNPK, PPP1CB, GRWD1, SLC36A1, SUCLG1, AGPAT3, DHRS7, RMRP, LOC284023, MACO1, CD55, C11orf68, TMEM268, TAF6, ZNF721, SRSF2, AP4B1, STOML1, IFT122, SLC39A13, DCTN4, CEP295, EFCAB13, TOMM34, CCN5,
CENPP, C1GALT1C1, PUSL1, MTMR14, RAB10, TIAL1, AKT2, NHLRC3, NACA, CDC73, GNL3, KIF14, ZNF414, MFN1, MRPL58, PYCR3, PM20D2, ABHD5, BORCS5, C6orf89, RANBP10, ANXA2, HYPK, UXS1, DNAJC3,
KCTD12, ZNF410, ZNF843, TNFRSF10A-DT, LONRF3, MIS18A, TBC1D4, ANAPC13, KXD1, FOXD1, CRYBG1, MIR933, LINC00482, RDM1, PSME3, TAMM41, HIF1A, ARPC5, NDUFAF5, CREG1, SYT5, TMEM209, CDCA7, PNRC2, MBD4,
E2F4, HNRNPF, AP1G2, EPB41L1, DCUN1D5, ZNF30, ACAP3, MTHFD1, LACTB2, MTMR1, NBPF1, ANKRD13A, ZNF213, WDR62, IL1RAP, UROS, BCL2L12, RAD21L1, CCDC134, EDEM3, PFN4, INTS9, LRRC20, KRT18, AHSA1,
RUBCNL, GLDN, ABHD17B, PSMC3IP, MX1, HCG18, STXBP4, SNORD15A, RPL29, AK7, GDF9, NT5C, MVB12A, PSMC3, CKLF, GALE, EIF4EBP3, IGHMBP2, KIF22, ZNF346, SEH1L, USP22, CHKA, SCD, MTARC1,
RMDN1, ZNF23, UBALD1, USP16, SGTA, PPTC7, FAABTP, SRSF1, NEMP1, SACM1L, BAGE2, CIAO2A, FBXL19, SLX9, SHB, ALKBH4, TCTA, ERGIC2, LDB1, OGFOD2, UBIAD1, LOC100130417, ATRAID, LOC339874, SNORD58B,
MESP1, SLC52A2, MYO10, WDR38, CDK10, YRDC, RCOR1, MAT2A, KAT5, FCHSD2, MAPT, CDK20, PRPF3, HAUS7, DRC8, SCARB1, GOLIM4, SYT8, SLC25A36, CYCS, MAP3K8, CDPF1, KDSR, RGS2, PSMG2,
MRPL40, CRH, DLEU1, MON1A, RNF34, COX7A2L, SCFD2, RBAK, OTUD7B, RBL1, IGF1R, VIPR1, TSSK3, OTUB1, FOSL1, TLE6, VKORC1, C4orf46, LOC100272217, REX1BD, SCARNA13, ARF4, CEMIP, EIF3B, PDCD11,
COX6A1, IFI6, NPAS4, SNX1, FBXW7, CDH15, ARMC6, NSUN4, PDHB, SCAI, NOP2, CATSPERD, RIC8A, IL6R, SMPD1, LLPH, RFC1, DCAF5, TRAPPC8, ACO2, PRPF38B, GLRX2, NDUFA3, PEDS1, PAN2,
ZNF488, ELF3, ADCY4, ZC3H7A, DERL2, C1orf122, TSLIG3C, ZNF276, FAM221A, MCFD2, GLS2, MYG1, HOXA1, ORMDL2, UVSSA, UCKL1, CHD1, TRAF2, TMEM245, BNIP3L, SSR3, LOC100133315, MASTL, C19orf33, TUT7,
PSMD5, ZNF620, ZBTB47, FNDC3A, POLR2D, TIMM21, FBXL9P, BLTP2, NADK, KNTC1, PDLIM1, CPTP, RDH11, TRIM7, XPO4, TMPO, DDIT4, CDC42BPB, PMS1, AGAP1, C16orf95, PLA2G15, PTGER4, PPP1R37, TTLL12,
HINT3, RAD51C, PACSIN3, MIR760, TYW2, ZBTB49, METRN, PTPN1, TXNL4A, CHFR, SPATA13, ATAD3A, GMFB, RAB2B, LOC286059, WDSUB1, SAMD12-AS1, LSM14B, HNRNPUL2, WDR41, MATR3, ORC5, ARF1, AQP11, HEXIM2,
RFESD, SH2D3A, MIR3656, ADGRF4, CABYR, SNHG4, CAMKK2, SNORD25, LPIN1, C7orf57, CCDC34, ZNF749, ZNF443, HNRNPD, HINT1, COMTD1, DHX38, RFXANK, XKR9, TCF25, CFAP298, ALG8, ZNF248, SLC7A5P2, UEVLD,
SETD3, ELOVL4, DSTN, DNASE1L2, MET, HADHB, LRRC8A, IFT57, ZNF496, TAF5, DCAF16, ABHD12, EZH1, SLMAP, MIR345, DALRD3, ABCB6, NDUFC2-KCTD14, IKZF5, NFYC, PCID2, CHCHD1, KRTCAP3, DPH3, MRPL42,
ZSCAN9, UBE2F-SCLY, GLUL, MIR1915HG, MISP, PER1, DLX3, KYNU, RNLS, STMN1, KLHL24, G6PC3, SNRNP200, MSRB1, PTGFRN, POLR1B, DBR1, RPS21, CCNA2, IAH1, HPSE, MLLT1, TOMM40, LINC00324, CEP76,
WDR37, RIGI, TBL3, MIGA2, KPNA1, POLR3B, PLS1, DBIL5P, PARP4, RAVER1, PANX1, FAM133B, TMEM223, ZFP1, ATP5MC1, C2orf76, ENO1-AS1, TENT5C, WWOX, NCK1, PTPDC1, M6PR, SLC31A1, C1QTNF2, B3GAT3,
THADA, RMP64, BTAF1, GTSE1-DT, ACTR1B, CEP68, SETD1A, SETD6, ANKMY2, ASTE1, ACAD9, RFC2, TRIM37, ZMYND11, NCAPG2, DNAJC12, PTBP1, FANCA, MRNIP, RPL9, HSPBP1, PNPLA7, MIR3661, GATA3, SHROOM1,
USP53, TAF13, MRPS10, TP53, ROMO1, ATL3, ANAPC10, METTL23, ZNF790, MIR2110, MIR1224, MIR3917, AARS2, COA4, SUMF2, CCDC83, UBXN8, C1orf159, RPL19, BZW2, ITGAV, MARK3, STAG1, MRS2, MAP2K1,
PNKP, MCRIP1, ELOB, TMEM67, D2HGDH, H4C5, ARID3B, CMTM4, SYNJ2BP, INSIG1, HECTD2, SIN3A, EEF1AKMT2, SNAPC1, FBF1, NOLC1, TRIM45, CREBRF, NELFA, HPS3, BPGM, RABL3, TRMT10C, SENP6, PLEKHH3,
GSPT1, PIP4K2C, HYAL3, EAPP, MTERF1, MIR4687, SNRPA1, CDCA3, IRF3, TNFRSF10A, SYBU, HDHD2, ACTL6A, ZNF696, GRB2, GNPAT, H1-10, MIR611, TBCA, NME1, NOD1, MRPL43, ZNF561, MORC2, TMEM38A,
HNRNPA1P10, ISY1-RAB43, MLST8, MIR3621, SERINC3, ZNF576, EEF1B2, SYNGR4, TMEM60, WWC3, SIRT5, CYSRT1, MED12L, COX19, TKFC, CD2AP, PNPT1, FBXO27, STEAP3, ZNF599, PISD, NFKBIL1, ZNF41, SCO2, SLC22A4,
PSEN1, TRIQK, ANAPC16, ALDH7A1, SEC23A, PGBD4, MELTF, ZNF706, TMEM186, SETMAR, AMPD2, MRPS14, COG2, RIOK1, RPL24, KLHL7, AGBL3, TPRA1, PRMT2IP, BORA, CETN2, URB1-DT, CA11, LRP11, MPND,
RAD9B, BMP2K, EOGT, RANBP2, MAGEF1, SIRT2, GPATCH11, SPEF1, C19orf44, FUT8, SPG7, CALU, ANKRD16, DOK1, DIP2A, H3C1, RPL26L1, ERCC6L, SPNS1, LOC728743, CHPF, ZNF281, STYX, TMEM43, TP53RK,
CLIC4, MAD1L1, GPS2, PPFIBP1, ALMS1, PTEN, FAM222A, ELP3, JAG2, KPNA2, SP3, STT3A, NUP155, HMGXB3, RAB3D, TGOLN2, CEP85, MCL1, GCAT, TCHP, RHPN1, LNPEP, KDM6B, PLEKHB2, ZSWIM7,
LOC283335, SNHG10, SF3B4, VMA21, TIGD4, H2AC6, IARS1, KMT2D, PEAK1, B3GNT1, MRPL15, TCFL5, QTRT1, DNAAF2, WBP2NL, NABP2, RPSA, RBM4, TPK1, CLN5, ZHX1, ODC1, ARL1, GUK1, C15orf40,
BCL2L11, DNAJB5, ACAD10, EXOC3, EXOSC2, CHCHD3, MPHOSPH10, HEATR1, USP37, POLR1D, LETM2, LRATD1, MIR4634, SRP54, SMIM5, UBAC2-AS1, MVK, KCTD9, CYB5R4, SRSF8, NDUFA7, ACTRT3, LARP4, MARK2, WRAP53,
FAF1, JPH1, LARP1B, ENO3, CCDC40, SZT2, SNAI1, ZGRF1, PURG, COG8, HAUS1, GPRC5C, PDXK, NFE2L2, ABCF2, TACO1, NOL12, NR1H2, EEF1G, MFSD1, MPPE1, CCDC87, STXBP5, AAK1, SNORD27,
HSPA9, TSLIG3B, SERGEF, FBXO33, APEH, PPP2R5B, MAL2, CCNC, RABEP2, SNORD12, KLHDC3, SNRPB2, TRERF1, RHCG, SULT1A1, BCL2L2-PABPN1, CLK1, SLC35E2B, PRPF40A, SLC25A45, OXSM, SNORA70, RPS14, CRIM1, SFI1,
NUP85, SCAF4, CENPK, CCDC171, POFUT4, PATJ, SNX17, PPP1R2, C2CD5, ANKRD27, GCC2, INSM2, RNF13, EIF2A, TSLIG2, CRYM, TGFBR1, SUPV3L1, SYAP1, PGAP2, TNPO1, STX18, FADS1, STAT6, OGG1,
KIFC2, SURF1, ZBTB37, ZNF398, FBXO43, GCA, SSR1, DFFB, SFXN4, SPOCD1, SELENOH, ANKRD19P, DR1, CTNNBL1, RAB27B, CAPN15, MIR4648, ISG20, ZNF25, SPATA17, WNT1, DKKL1, C19orf48P, ENTR1, SLC25A6,
RPS28, MBOAT1, STRADA, RAB4A, BRCA1, MEGF9, PRSS23, IRF2BPL, IFT56, WDR5B, PABPN1, FBP1, SRP9, RPS24, HERPUD1, DIP2B, LOC93622, UBXN4, ITGB1, GOLGA1, SLC15A4, TOB2P1, RAD54B, OS9, RARG,
L1CAM, ZC3H7B, GNS, PLPP2, WDR73, MED11, PRMT2, FBXO24, MAPK8IP2, CKS2, RPS7, EIF2B2, C2CD4A, TCTN3, MMADHC, KIF18A, SMIM12, RPGRIP1L, SETD5, PIKFYVE, PSMA4, ABCA1, ACTR1A, ADH5, ZBTB24,
ZNF770, MAPKAP1, SMARCA4, MYD88, EIF2B3, TMEM143, KCTD10, G3BP1, TICRR, LOC100506083, ALKBH2, CCDC85C, GOPC, HOXA11-AS, PATZ1, RGS5, COX15, ERP29, QSOX1, GUSB, ATF6, WDPCP, CAMSAP2, IPPK, HTRA2,
TTYH3, FOXRED1, EGR2, RPUSD3, PEBP1, UBTD1, MIR19B1, EIF2B4, CCDC61, MLF1, TRAF4, MRPL13, LOC100507217, CEP104, SF3B3, DDHD1, PHF12, RPL41, ADI1, DNAJC17, TMEM208, UBAP2, CHRNA5, ETFB, MOCOS,
ECH1, GNAI3, SMIM26, PGLS, ATXN2L, PSMC2, WDR19, MIR4651, CNNM4, BOLA3-DT, PITX3, SFT2D1, BRPF1, ARPC3, WARS2, WTAP, OIP5, BLOC1S3, NAMPT, DRAP1, H2AC25, VTA1, CEP170, TRIM35, LOC440600,
CCP110, MAP10, KIAA0040, ZNF750, ZNF787, RPL36, FAM120C, ABITRAM, RNASE4, SNORD28, DCAF13, PSMD6, TMEM97, CNOT10, ASCC3, PARP6, FBXO30, RAP1GDS1, MTCH2, SNORD110, ZYG11A, SKIDA1, MAML3, RPL22, MIR4754,
MLEC, ENY2, TOB1, PSMB6, FAM218A, RNASEK, LRRC56, NOC4L, TBL1X, AQP5, H2BC4, ESYT2, CCDC137, SLC26A11, ARFGEF1, LGALS3, MYO9A, RNF121, ZNF815P, PMPCA, SNAPC3, ZNF585B, SLC7A5, MAN2A2, ZNF846,
FRMD6-AS1, PRXL2A, ATG9A, TRPV3, TUBG1, NCKAP5L, DXO, PDCD6IP, DAPK3, LOC389247, INO80C, SARM1, TMEM248, CDCA2, HSD17B4, DEF6, MYDGF, RPL10A, ZNF26, SLC2A8, ARC, TYW1B, PHLDB3, LYSET, SMURF2,
ALG1, PRMT3, CNKSR3, ARPC4, TMEM132A, PER2, MAGI1, SEC22B, DAGLB, PCCB, DDIT3, FANCC, AGPAT5, MIR4683, QTGAL, FBXL17, KLF10, UGGT2, LAGE3, PITX1, CCT5, MED10, RIF1, ATP5MF, SNORA78,
ATP5F1E, EEF2K, DLAT, VMAC, METTL6, NIPAL2, FUS, ACAT1, MIR4522, MISO1, GIPC1, TOP6BL, COQ7, MSTO1, VASH2, SLC49A4, RHBDD3, ZMAT3, TRIM41, CCDC15, IREB2, SLC25A12, DKK1, ECE2, SMAGP,
CHMP1B, PBLD, CNBP, RPL21P28, DDX31, ARHGEF19, FTSJ1, GPNMB, SLC25A13, NUMA1, TELO2, CRACR2B, AUNIP, MYC, BHLHE41, SLCO5A1, PEX39, MRPL53, CERS2, DCAKD, H2AC21, LOC100128164, ARMC5, VTI1A, ADSS2,
PLLP, FTL, KDM5B, GEMIN6, DDB1, PAXBP1-AS1, MRPL21, PCNT, ARID1A, ADGRF3, PDHX, HADH, CSRP1, ZNF473, POLR2L, ZBTB5, FLJ37035, LOC100507557, MIR1539, ABHD14A, C19orf25, CEP95, SMAD2, APMAP, TOMM22,
ATR, DDX23, PPARD, PAFAH2, GGPS1, IVNS1ABP, ACBD5, RPL3, SEMA6C, SLC44A1, RNF145, USP31, MAP3K11, EIF3A, NCR3LG1, INAVA, TCF12, RO60, MRTO4, HBS1L, ORC4, SLC25A24, TSC22D2, PAK2, CHTF8,
GPR158, SDCCAG8, CLTA, CKB, RNF31, ESF1, BPTF, PPP2CB, MYO1B, TRAK2, MIR3651, TACC3, GNMT, AVPI1, GLCE, PPP4R3A, SNORD12C, DEPP1, CPSF1, S100A2, SNORD2, SPOP, ZNF675, SLC38A2, ZNF384,
PDGFA, MACROD1, HEATR5A, PSMD11, ZDHHC18, LAMC2, RNF168, KRT80, CCDC71L, RBM12, TDRKH, INTS14, GAS2L1, EGLN3, LOC100506207, SNORD58A, SART3, B3GALNT1, SNORD49A, LYPD6B, LINC02897, FAM76A, PRR15L, PARK7, RTN4RL1,
XRRA1, ACTB, NDOR1, RPLP1, EEF2, EPAS1, TSLIG1, MED26, CMBL, HCG25, TIMM10, GDPGP1, PRTFDC1, EFCAB6, P2RY2, APOLD1, NAP1L1, ACTR3C, PHIP, SNORD74, JAGN1, POLG, INTS5, COL6A4P1, LTO1,
CCNG2, BRAP, LDOC1, TMEM138, SAMTOR, DOCK8, AEN, HUS1, MLPH, KLLN, XPO1, RRP8, NUCLEOLIN, MIR212, ATXN3, SLC7A2, VRK1, KLHL11, NR4A3, ORC1, BLOC1S1, PCGF1, PIP4P1, FRMD8, PAN3-AS1,
ARMC10, LINC00526, NOM1, CROT, BUB1B, DANCR, LIPT1, PPP3CA-DT, GATB, USP35, PLCB4, SMC3, ZMPSTE24, AASDH, THAP6, LOC401052, JARID2, ANAPC2, PMEL, MYO5A, SLC25A40, ZNF688, ICAM1, MAFF, AP3D1,
SEC61A1, ADAM22, NOPCHAP1, FAM120A, SLC38A6, AARS1, SNORD55, SQOR, COTL1, TRAPPC10, FOSL2, LINC01011, COX5B, NUDT4B, RTRAF, AGK, ZC3H11A, EPS15L1, CDK1, POGLUT1, THAP7, DNAJC5B, RPS9, HNRNPC, OXA1L,
TPT1, SMAD6, MMUT, SLC9A3-OT1, ABHD14A-ACY1, KBTBD8, HELB, NBEAL1, OBI1, EXPH5, RPP38, KDM2A, TMEM87B, BUD13, MIR3649, C9orf40, SLC39A10, TSEN2, ITPKB, CYB5D2, ARFGAP2, GTPBP2, METTL8, ELP2, SH3BP5L,
LRCH4, PSMA2, USP39, TANC1, L3HYPDH, SEMA3E, KDM6A, THAP8, TERC, BCL7A, USP14, RPS27, GFPT1, KDM8, EML4, SIGMAR1, DHX15, MIR1293, ZSCAN22, KIFAP3, SDK1, TMEM126A, PCYT1A, NONO, CRY1,
EFNA5, AKR1A1, ANKAR, RUBCN, MIIP, DMRT2, SAPCD2, FKBP14, USP13, ILF3, PNPLA6, ERLEC1, WWTR1-AS1, LAPTM4A, RALB, PILRB, NPTN, RAF1, TIMM17A, DEPTOR, WDR47, TCAIM, ADAM17, TMEM256-PLSCR3, BCCIP,
SERPINB1, PPP2CA, MIR3124, HYCC2, ATP1A1-AS1, BICDL3P, PRR7, SNORD45C, ZNF598, SETD4, MED30, ATP6V1G1, CHMP1A, NUP62CL, ZNF879, ZNF189, TSSC4, EIF3K, FAM47E-STBD1, ALDH4A1, PEX7, NDUFB9, C9orf78, RBM15, SPCS2,
CIB1, ZFP69B, BAMBI, DIMT1, DLG1, PWWP2A, MED31, PIGY, TMEM65, DECR2, POLD2, MND1, INCENP, TPRKB, KPNB1, GNPDA1, NUAK2, SNORA16A, GATC, CLNS1A, FLJ21408, COA3, FASTKD2, YTHDC1, ETF1,
RFX3, ENDOG, TNFAIP1, H1-3, FBXL13, SLC27A1, MRPS35, FANCG, SSX2IP, MZT2A, CSNK1D, STARD9, ASIC1, CENPL, DUS2, MTBP, FCSK, RRAGB, BOP1, CRIPT, CDK5, CCNE2, HPS6, BLOC1S6, TTC5,
GDPD1, DNER, POLD4, LINC00485, EPS15, CCDC77, COQ8B, SLC2A4RG, FITM2, CIAO3, TMED8, TMEM198, MIR564, TXNDC16, MIR21, OTOP2, GFUS, GRM8, SNORA84, IFT74, LYAR, TUBGCP6, SLC25A32, RHBDD1, CHTOP,
CASP8, SLC30A1, BRD8, NIT1, PFN2, SEC24C, SVOP, WDFY1, NUFIP1, PDS5B, C6orf141, SMAD7, SPHK2, CLDND2, FKBP4, TM2D2, CUTA, MIR22HG, FAM216A, KLHL35, CCDC97, TNS4, YWHAZ, RAPGEF3, PRSS41,
DOCK7, DIPK2A, ZNF345, CPNE3, CDCA7L, HMG20A, RPLP0, LIMD1, PKP1, PYY2, HSD17B10, FMO4, LOC100287042, COPS8, PROSER1, TAF8, CUL4A, RBBP9, DSCAM-AS1, PFDN5, JMJD6, EIF2B1, H3C12, CCDC107, ZDHHC17,
TRA2A, ALDH16A1, LCMT2, PDK2, SOX13, BSG, UCP2, GPBP1L1, LRFN2, ENDOV, MARCHF11, RWDD2B, DDX46, HDAC11, COX5A, SDHAP3, TMEM165, TMEM116, SLC25A22, HOXA11, ATXN7L3B, SGMS1, LINC02870, TMEM147, TUBA1C,
TIAM1, TMEM187, TMEM161A, RAD21, LOC100289511, FAAP20, NPAT, PTBP3, NDUFS6, NDUFAF2, SLC29A2, REXO4, KDM4C, ANXA6, TM9SF4, HARS2, HNRNPU, KLF11, INVS, DVL2, NUB1, IRAK4, NR4A2, DDX1, NFKBIA,
HSPA2, SLC37A4, ZBTB7A, NUBP1, SERINC4, MRPL9, ASIC3, INTS1, IFIT5, DDX43, MTMR2, ABHD10, JAK2, MIR130B, RND3, SERTAD2, ORMDL1, COMMD3, AFMID, COX7A2, MTHFS, AMN1, GATAD2B, STAM, C2CD4D,
ZNF212, PIERCE1, FMR1, IFT88, ZZEF1, ARL16, SLC39A1, EXOC5, PBX3, SLC35A5, ZNF274, COG7, ASCC1, LYRM2, PMM2, CYTH3, FAM24B-CUZD1, LYPLA1, KATNB1, DPY19L3, TMEM170A, WDR55, RAB24, RDH16, ACOT13,
MAN1B1, MGC72080, RECQL5, BAX, PIGG, FKBP11, C2CD2L, PLGRKT, SLC25A5, LY6D, TTC16, ZNF518A, PLCG1, SRCAP, PPIC, B3GAT2, AK2, ZNF391, TRAPPC4, MIR378D2, BAIAP2L1, ARID2, AAMDC, NCOA3, MCM7,
EIF2D, PRKRIP1, COG4, ENTPD3-AS1, SNRPE, EEF1E1-BLOC1S5, FGFBP3, C11ORF48, ZNF304, THUMPD2, SPRYD3, MCCC1, MBOAT2
